# biotin transport

Organism: Xenopus tropicalis
Source: Gene Ontology annotations
Aspect: biological process
Evidence codes: IBA biological aspect of ancestor

The directed movement of biotin into, out of or within a cell, or between cells, by means of some agent such as a transporter or pore. Biotin is cis-tetrahydro-2-oxothieno(3,4-d)imidazoline-4-valeric acid; the (+) enantiomer is very widely distributed in cells and serves as a carrier in a number of enzymatic beta-carboxylation reactions.

Genes annotated directly (1):
- slc5a6 (solute carrier family 5 (sodium/multivitamin and iodide cotransporter), member 6): involved in, IBA

Identifier: GO:0015878
Synonyms: vitamin B7 transport; vitamin H transport
Parent terms: is a monocarboxylic acid transport; is a vitamin transport; is a nitrogen compound transport; is a sulfur compound transport
